# TG(24:1(15Z)/20:5(5Z,8Z,11Z,14Z,17Z)/22:2(13Z,16Z))

Organism: Homo sapiens
Source: Harmonizome dataset HMDB Metabolites of Enzymes
Set type: metabolite
Association: protein-metabolite associations by manual literature curation
Measurement: association by literature curation

Genes (34):
- PNPLA3 (patatin like domain 3, 1-acylglycerol-3-phosphate O-acyltransferase)
- MOGAT1 (monoacylglycerol O-acyltransferase 1)
- APOA1 (apolipoprotein A1)
- CES1 (carboxylesterase 1)
- CEL (carboxyl ester lipase)
- MGLL (monoglyceride lipase)
- MTTP (microsomal triglyceride transfer protein)
- DGAT1 (diacylglycerol O-acyltransferase 1)
- CD36 (CD36 molecule (CD36 blood group))
- PNLIPRP2 (pancreatic lipase related protein 2 (gene/pseudogene))
- MOGAT2 (monoacylglycerol O-acyltransferase 2)
- LIPA (lipase A, lysosomal acid type)
- PNPLA4 (patatin like domain 4, phospholipase and triacylglycerol lipase)
- LIPF (lipase F, gastric type)
- APOC3 (apolipoprotein C3)
- PLB1 (phospholipase B1)
- DGAT2 (diacylglycerol O-acyltransferase 2)
- APOE (apolipoprotein E)
- LIPE (lipase E, hormone sensitive type)
- LIPG (lipase G, endothelial type)
- CPT1A (carnitine palmitoyltransferase 1A)
- APOB (apolipoprotein B)
- P4HB (prolyl 4-hydroxylase subunit beta)
- CPT1B (carnitine palmitoyltransferase 1B)
- PNLIP (pancreatic lipase)
- CPT2 (carnitine palmitoyltransferase 2)
- LIPC (lipase C, hepatic type)
- SLC27A1 (solute carrier family 27 member 1)
- CETP (cholesteryl ester transfer protein)
- MOGAT3 (monoacylglycerol O-acyltransferase 3)
- LPL (lipoprotein lipase)
- APOA4 (apolipoprotein A4)
- PNLIPRP1 (pancreatic lipase related protein 1)
- APOA5 (apolipoprotein A5)

Link: http://www.hmdb.ca/metabolites/HMDB52339
